# Epithelial Cell Microvascular Endothelium Human

Organism: Homo sapiens
Source: Enrichr library CellMarker 2024
Set type: marker genes of a cell type
Resource: http://bio-bigdata.hrbmu.edu.cn/CellMarker/

Genes (9):
- CDH3 (cadherin 3)
- CLDN4 (claudin 4)
- CLDN6 (claudin 6)
- ELF3 (E74 like ETS transcription factor 3)
- EPCAM (epithelial cell adhesion molecule)
- ERBB3 (erb-b2 receptor tyrosine kinase 3)
- ESRP1 (epithelial splicing regulatory protein 1)
- FREM2 (FRAS1 related extracellular matrix 2)
- TRPV6 (transient receptor potential cation channel subfamily V member 6)
